Organism: Homo sapiens
Source: Harmonizome dataset TargetScan Predicted Nonconserved microRNA Targets
Set type: microRNA
Association: target gene-microRNA associations predicted using nonconserved miRNA seed sequences
Measurement: association by computational motif search

Genes (370):
EPHA10, DUSP12, MACIR, IL6R, HMCN1, CAAP1, CYB5R4, UPRT, PRKCQ, LILRA6, COL13A1, LMTK2, GGH, TRIM58, CP, ADAMTS2, MTCL3, KIAA0753, DSE, GPR132, DPY19L3, SRSF3, KIAA0408, TIMM8B, NAA40,
SH2D4B, IDH1, CREG2, TAF8, ZNF575, ANKK1, C1QTNF2, SLCO2A1, ZNF786, ARL1, PATE4, SCGN, HTRA4, SLC35E4, SYCE1, LONP2, GPNMB, GEMIN4, CISD1, COA8, SLC35F5, SCN5A, BTN3A2, TNFSF14, COL11A1,
YME1L1, HERPUD1, KLF15, FAM110D, TMEM132D, FUNDC2, AKAP6, MBD1, IL1RN, ZNF365, SLC19A4P, CNPY1, UTP23, GPER1, LRRFIP2, ZNF544, AK1, VASH2, RECQL5, ADHFE1, MINDY2, CRACDL, EIF5AL1, PLA2G2D, DUSP18,
PROC, ERV3-1, ROBO2, CDH23, RASL11B, DUSP19, BEX4, ZNF431, TRIM26, ERN2, DENR, RAB31, MRAP2, MRPS27, OLFM4, TEF, RAP2B, SMPD4, TMEM217, ZRANB1, TSTD2, PDGFD, PDS5B, CDAN1, CEP164,
ATL2, C6orf132, SPPL2C, PHLDB2, GRK6, PEBP1, CCDC184, BHMT2, ENTPD1, RPS6KA2, RARB, UBE3B, TMEM41B, RALGPS1, MICU3, DCAF11, CD55, IL11, BCO1, ARHGEF5, SNAPC5, ABCF2, ZNF714, KCTD2, STN1,
PATL2, MSH3, TRIM49, ZNF449, ACOT11, IVD, TRIM49C, FCF1, KCNA4, NR4A3, HDAC6, MB21D2, RAB39B, EEF1B2, GGCX, RAB6C, SIGLEC10, PRPF4, TMEM212, ZNF674, LRRC2, ETV3, ZPBP2, RBMXL1, RSF1,
PWWP2A, FBN3, UBE2D4, TMTC2, ASB3, ELOC, HMOX1, TAPT1, IL1R1, FBXO16, SUPT7L, CATSPERE, ITSN1, ZNF384, L2HGDH, SUGCT, RAPGEF2, TAFA1, POU2AF3, SLC26A3, BDKRB2, WASHC5, ZNF831, POC1B, SAMD9L,
CEP97, FRMD4B, NQO1, ZNF587B, MCOLN2, PAX4, STRN, CSPG5, CAMKV, FADS2, RIOK2, HABP4, AK2, HIGD1A, POLH, LHCGR, PYDC1, BTF3, ANXA10, COPA, SPOCK3, PKNOX1, DPYD, ACOT7, HYAL3,
PTGFR, GDPD1, BTBD7, KDM1B, GJC1, NHEJ1, DKK1, SEC62, FAM114A2, ASPH, ABCG2, SRP19, TBX10, FGD4, PPP1CB, MSRB2, CSRNP2, NOM1, TPPP, PCMTD1, SLC38A9, DBT, EYA1, ATP5MJ, CUL4A,
GJA5, CEP170B, TMEM232, DDX43, MS4A3, STAM2, ZNF737, TMEM164, MTX3, RAB3IP, LRRC66, FGF1, ABLIM3, PTH2R, P2RY14, DAPK2, PDCD4, PLA2G12A, DUOX1, RO60, CHST6, EDA2R, DRAM1, CCSER1, KRTAP4-8,
CHML, MXRA7, R3HDM1, AP3M2, PRSS23, NEMP1, TSPYL6, C5orf24, ALG10B, GABRR1, ZNF460, AMBN, SOCS7, SNX24, IFT22, XIAP, MYH15, LSM14A, GUCD1, ALDH8A1, TMEM165, DCC, NUBPL, SMC1A, PCID2,
SNX9, KREMEN1, NCBP1, ILF3, IGSF11, TAP2, KIR2DL5A, TOLLIP, C5orf63, YAP1, MCFD2, OXSR1, AQR, NIN, SLC16A2, NOS1, BSPRY, NFKBIB, INSYN2A, ZNF695, DUXA, ZNF696, VSIG1, ST8SIA1, KRTAP4-11,
PM20D2, LIMK2, RAB27A, PRH1, IL33, EEPD1, BCL2L13, INPP4B, TRIM7, CREG1, UBE2G2, DDX17, METTL8, FOXN3, ALPP, HOXD10, CORO1A, LRRFIP1, WSCD2, HSPA4, KIR2DL5B, EOLA2, LAMC2, WDR26, KPNA6,
POLR2E, SENP6, UBXN8, YY2, TSSK1B, SMURF1, MAPRE2, DGKB, RBFOX2, AZIN1, TMPRSS11F, PGAM4, FLRT1, VPS26A, PINK1, DMD, PGAM1, SNX4, UBOX5, SMCHD1, ZXDA, ARSI, ZNF33B, TRIM14, CCDC170,
MID1, ELOVL5, ANKEF1, CCDC85A, CEP126, ATP2B1, ZNF639, LRRC47, CERKL, USH2A, PFAS, AEBP1, DCAF17, TRAF5, CRHBP, BRWD1, TNFSF4, VSNL1, ZBTB2, ADCY7

Gene list: hsa-miR-4659a-5p
Link: http://www.targetscan.org/cgi-bin/targetscan/vert_70/targetscan.cgi?mirg=hsa-miR-4659a-5p
